# regulation of tRNA methylation

Organism: Homo sapiens
Source: Gene Ontology annotations
Aspect: biological process
Evidence codes: IDA direct assay

Any process that modulates the frequency, rate or extent of the chemical reactions and pathways involving tRNA methylation.

Genes annotated directly (1):
- AKT1 (AKT serine/threonine kinase 1): involved in, IDA PMID:15861136

Identifier: GO:0110002
Parent terms: is a regulation of tRNA processing
Regulates: regulates tRNA methylation
